# GGUGGAC

Organism: Homo sapiens
Source: miEAA, miRBase Seed family mature

microRNAs (1):
- hsa-miR-8071
